KIT (KIT proto-oncogene, receptor tyrosine kinase)
Homo sapiens, KEA3, PhosphoNetworks.rawKSI library

Content: substrates found on protein microarrays (PhosphoNetworks)

Substrates (12):
SOX10, MTA1, CSRP3, OTUD7B, NEUROD1, UHMK1, GRHL1, FAM110D, NOC2L, SFMBT1, HLCS, NFATC4
